muscle attachment (GO:0016203)
Drosophila melanogaster, FlyEnrichr library GO Biological Process GeneRIF Predicted zscore

Set type: genes predicted for the term from their co-expression with genes already linked to it

Genes (95):
18w, Act5C, Actn, AdamTS-A, Antp, ara, bowl, Cad96Ca, Cad99C, CBP, ci, Cirl, CtBP, Dad, dally, Diap1, Dlish, dlp, Dredd, ds, ec, ed, Egfr, en, esn,
Fas3, fj, fng, fra, ft, fw, fz2, gbb, Gfat1, Gli, GNBP3, grh, Grip, grn, gukh, hh, hid, how, ihog, Inx2, Inx3, kel, kkv, knk, l(2)gl,
LanB1, Lrt, magu, mav, mew, mirr, mth, mys, N, nkd, noc, Nrg, Nrx-IV, ogre, Pax, pk, Plp, pon, ptc, Ptp10D, pzg, qsm, rhea, robo2, rols,
salm, sano, sas, sd, Ser, shg, sinu, Src42A, tara, tkv, Tm1, Toll-7, Tollo, trn, ttk, uif, vari, vg, vn, wg
